protein-ribulosamine 3-kinase activity
Bos taurus, Gene Ontology annotations

Catalysis of the reaction: ATP + a [protein]-N6-D-ribulosyl-L-lysine = ADP + a [protein]-N6-(3-O-phospho-D-ribulosyl)-L-lysine.

Identifier: GO:0102193
Parent terms: is a phosphotransferase activity, alcohol group as acceptor; is a catalytic activity, acting on a protein
Aspect: molecular function
Evidence codes: IEA electronic annotation

Genes annotated directly (2):
- FN3K (fructosamine 3 kinase): enables, IEA
- FN3KRP (fructosamine 3 kinase related protein): enables, IEA
